GO term: intermediate mesoderm development
Species: Mus musculus
Database: Gene Ontology annotations
Description: The process whose specific outcome is the progression of the intermediate mesoderm over time, from its formation to the mature structure. The intermediate mesoderm is located between the lateral mesoderm and the paraxial mesoderm. It develops into the kidney and gonads.
Identifier: GO:0048389
Parent terms: is a mesoderm development
Child terms with annotated genes: intermediate mesoderm morphogenesis (1)
Aspect: biological process
Evidence codes: IMP mutant phenotype

Genes annotated directly (1):
- Osr1 (odd-skipped related transcription factor 1): acts upstream of or within, IMP (results in development of stomach pyloric region muscularis) PMID:16223478; IMP (results in development of metanephric mesenchyme) PMID:16223478

Further genes annotated to more specific terms (1):
- Bmp4 (bone morphogenetic protein 4)
